Organism: Homo sapiens
Source: Harmonizome dataset GO Molecular Function Annotations 2025
Set type: molecular function
Association: gene-molecular function associations from curated gene annotations
Measurement: association by literature curation

Genes (30):
- ACOX1 (acyl-CoA oxidase 1)
- AGPS (alkylglycerone phosphate synthase)
- AIFM1 (apoptosis inducing factor mitochondria associated 1)
- CRY1 (cryptochrome circadian regulator 1)
- CRY2 (cryptochrome circadian regulator 2)
- CYB5R1 (cytochrome b5 reductase 1)
- CYB5R2 (cytochrome b5 reductase 2)
- CYB5R3 (cytochrome b5 reductase 3)
- CYBB (cytochrome b-245 beta chain)
- DAO (D-amino acid oxidase)
- DDO (D-aspartate oxidase)
- KDM1B (lysine demethylase 1B)
- KMO (kynurenine 3-monooxygenase)
- MICAL1 (microtubule associated monooxygenase, calponin and LIM domain containing 1)
- MICAL2 (microtubule associated monooxygenase, calponin and LIM domain containing 2)
- MICAL3 (microtubule associated monooxygenase, calponin and LIM domain containing 3)
- MMACHC (metabolism of cobalamin associated C)
- MTHFR (methylenetetrahydrofolate reductase)
- MTRR (5-methyltetrahydrofolate-homocysteine methyltransferase reductase)
- NDOR1 (NADPH dependent diflavin oxidoreductase 1)
- NQO2 (N-ribosyldihydronicotinamide:quinone dehydrogenase 2)
- PCYOX1 (prenylcysteine oxidase 1)
- PRODH (proline dehydrogenase 1)
- PRODH2 (proline dehydrogenase 2)
- QSOX1 (quiescin sulfhydryl oxidase 1)
- SQLE (squalene epoxidase)
- SQOR (sulfide quinone oxidoreductase)
- STEAP3 (STEAP3 metalloreductase)
- STEAP4 (STEAP4 metalloreductase)
- TXNRD1 (thioredoxin reductase 1)

Gene list: FAD binding
Interacting selectively and non-covalently with the oxidized form, FAD, of flavin-adenine dinucleotide, the coenzyme or the prosthetic group of various flavoprotein oxidoreductase enzymes. (Gene Ontology, GO_0071949)
Link: http://amigo.geneontology.org/amigo/term/GO:0071949
